Organism: Homo sapiens
Source: Enrichr library MAGMA Drugs and Diseases
Set type: genes mapped to variants associated with a trait
Resource: https://github.com/nybell/drugsets/tree/main/DATA/GENESETS

Genes (85):
- HIPK4 (homeodomain interacting protein kinase 4)
- ERBB2 (erb-b2 receptor tyrosine kinase 2)
- ARID1A (AT-rich interaction domain 1A)
- PTPN6 (protein tyrosine phosphatase non-receptor type 6)
- UGT1A9 (UDP glucuronosyltransferase family 1 member A9)
- HIPK2 (homeodomain interacting protein kinase 2)
- FGF3 (fibroblast growth factor 3)
- NTRK3 (neurotrophic receptor tyrosine kinase 3)
- CYP2B6 (cytochrome P450 family 2 subfamily B member 6)
- AURKA (aurora kinase A)
- SLCO1B1 (solute carrier organic anion transporter family member 1B1)
- CYP2C9 (cytochrome P450 family 2 subfamily C member 9)
- RAF1 (Raf-1 proto-oncogene, serine/threonine kinase)
- FGFR1 (fibroblast growth factor receptor 1)
- MAPK9 (mitogen-activated protein kinase 9)
- CDK19 (cyclin dependent kinase 19)
- MAPK8 (mitogen-activated protein kinase 8)
- MET (MET proto-oncogene, receptor tyrosine kinase)
- CAMK2B (calcium/calmodulin dependent protein kinase II beta)
- MAP3K20 (mitogen-activated protein kinase kinase kinase 20)
- KIT (KIT proto-oncogene, receptor tyrosine kinase)
- PIK3CA (phosphatidylinositol-4,5-bisphosphate 3-kinase catalytic subunit alpha)
- ABCB1 (ATP binding cassette subfamily B member 1)
- CDK8 (cyclin dependent kinase 8)
- ABCC2 (ATP binding cassette subfamily C member 2)
- FLT1 (fms related receptor tyrosine kinase 1)
- RPS6KB1 (ribosomal protein S6 kinase B1)
- SLC15A2 (solute carrier family 15 member 2)
- FLT4 (fms related receptor tyrosine kinase 4)
- DDR2 (discoidin domain receptor tyrosine kinase 2)
- NOS3 (nitric oxide synthase 3)
- MAPK13 (mitogen-activated protein kinase 13)
- HMOX1 (heme oxygenase 1)
- IRAK1 (interleukin 1 receptor associated kinase 1)
- MAPK7 (mitogen-activated protein kinase 7)
- MAPK10 (mitogen-activated protein kinase 10)
- BRAF (B-Raf proto-oncogene, serine/threonine kinase)
- EPHA2 (EPH receptor A2)
- MAPK11 (mitogen-activated protein kinase 11)
- NRAS (NRAS proto-oncogene, GTPase)
- AXL (AXL receptor tyrosine kinase)
- MAPK14 (mitogen-activated protein kinase 14)
- MAP4K5 (mitogen-activated protein kinase kinase kinase kinase 5)
- YES1 (YES proto-oncogene 1, Src family tyrosine kinase)
- MKNK2 (MAPK interacting serine/threonine kinase 2)
- PDGFRA (platelet derived growth factor receptor alpha)
- MAPK1 (mitogen-activated protein kinase 1)
- ARAF (A-Raf proto-oncogene, serine/threonine kinase)
- NF1 (neurofibromin 1)
- CYP2C8 (cytochrome P450 family 2 subfamily C member 8)
- CSF1R (colony stimulating factor 1 receptor)
- PTEN (phosphatase and tensin homolog)
- SRPK1 (SRSF protein kinase 1)
- LIMK1 (LIM domain kinase 1)
- GALNT14 (polypeptide N-acetylgalactosaminyltransferase 14)
- MAPK6 (mitogen-activated protein kinase 6)
- PLK4 (polo like kinase 4)
- HIF1A (hypoxia inducible factor 1 subunit alpha)
- SLC22A1 (solute carrier family 22 member 1)
- ABL1 (ABL proto-oncogene 1, non-receptor tyrosine kinase)
- BLK (BLK proto-oncogene, Src family tyrosine kinase)
- VHL (von Hippel-Lindau tumor suppressor)
- EGFR (epidermal growth factor receptor)
- TAOK1 (TAO kinase 1)
- MINK1 (misshapen like kinase 1)
- RET (ret proto-oncogene)
- NTRK2 (neurotrophic receptor tyrosine kinase 2)
- KDR (kinase insert domain receptor)
- FGFR3 (fibroblast growth factor receptor 3)
- GMNN (geminin DNA replication inhibitor)
- FLT3 (fms related receptor tyrosine kinase 3)
- AURKB (aurora kinase B)
- CYP3A4 (cytochrome P450 family 3 subfamily A member 4)
- AKT1 (AKT serine/threonine kinase 1)
- DYRK3 (dual specificity tyrosine phosphorylation regulated kinase 3)
- MAPK12 (mitogen-activated protein kinase 12)
- TNF (tumor necrosis factor)
- NTRK1 (neurotrophic receptor tyrosine kinase 1)
- KRAS (KRas proto-oncogene, GTPase)
- SLK (STE20 like kinase)
- MAPK3 (mitogen-activated protein kinase 3)
- PDGFRB (platelet derived growth factor receptor beta)
- VEGFA (vascular endothelial growth factor A)
- MAPK4 (mitogen-activated protein kinase 4)
- LYN (LYN proto-oncogene, Src family tyrosine kinase)

Gene set: Hepatocellular Carcinoma HCC
